Organism: Mus musculus
Source: miEAA, GO Annotations indirect mature

microRNAs (55):
- mmu-miR-1198-5p
- mmu-miR-19b-3p
- mmu-miR-210-3p
- mmu-miR-16-5p
- mmu-miR-1904
- mmu-miR-497a-5p
- mmu-miR-126a-5p
- mmu-miR-421-3p
- mmu-miR-503-5p
- mmu-miR-103-3p
- mmu-miR-340-5p
- mmu-miR-3092-3p
- mmu-miR-466d-5p
- mmu-miR-1192
- mmu-miR-758-3p
- mmu-miR-3098-3p
- mmu-miR-335-3p
- mmu-miR-190a-5p
- mmu-miR-511-3p
- mmu-miR-495-3p
- mmu-miR-501-5p
- mmu-miR-204-5p
- mmu-miR-218-5p
- mmu-miR-466k
- mmu-miR-381-3p
- mmu-miR-9-5p
- mmu-miR-137-3p
- mmu-miR-181a-5p
- mmu-miR-449a-5p
- mmu-miR-466a-5p
- mmu-miR-34b-5p
- mmu-miR-1903
- mmu-miR-195a-5p
- mmu-miR-466i-5p
- mmu-miR-207
- mmu-miR-669f-3p
- mmu-miR-15a-5p
- mmu-miR-541-5p
- mmu-miR-429-3p
- mmu-miR-3105-3p
- mmu-miR-128-3p
- mmu-miR-301b-3p
- mmu-miR-466l-5p
- mmu-miR-1187
- mmu-miR-324-3p
- mmu-miR-34a-5p
- mmu-miR-17-5p
- mmu-miR-466p-5p
- mmu-miR-539-3p
- mmu-miR-466e-5p
- mmu-miR-202-5p
- mmu-miR-24-3p
- mmu-miR-149-5p
- mmu-miR-362-5p
- mmu-miR-223-3p

microRNA set: regulation of cell-matrix adhesion (GO:0001952)
